metalloendopeptidase inhibitor activity
Xenopus laevis, Gene Ontology annotations

Binds to and stops, prevents or reduces the activity of metalloendopeptidases, enzymes that catalyze the hydrolysis of nonterminal peptide bonds in a polypeptide chain and contain a chelated metal ion at their active sites which is essential to their catalytic activity.

Identifier: GO:0008191
Parent terms: is a endopeptidase inhibitor activity
Aspect: molecular function
Evidence codes: IEA electronic annotation

Genes annotated directly: enables, IEA (9):
rarres1.L, timp1.L, rarres1.S, timp1.S, lxn.L, lxn.S, timp2.L, timp3.L, timp3.S
